Organism: Homo sapiens
Source: Harmonizome dataset PFOCR Pathway Figure Associations 2024
Set type: pathway
Association: protein-pathway associations extracted from figures in published literature
Measurement: association by literature curation

Genes (39):
CEBPB, TAB3, CFLAR, MMP14, NFKBIA, MLKL, TRAF1, FADD, BIRC2, MMP3, CXCL6, TRAF3, TRAF2, JUN, NFKB1, ATF4, IL1B, MAP3K9, ITCH, EDN1, FOS, PTGS2, BAG4, TNF, FAS,
CSF2, NOD2, MMP9, ICAM1, BCL3, CXCL1, JAG1, LTA, JUNB, CHUK, RIPK3, VEGFD, CSF1, SELE

Gene list: PMC10550586__F4
Representation of the KEGG TNF Signaling Pathway, showing up-regulated (red boxes) and down-regulated (green boxes) genes (Pathway Figure Optical Character Recognition, )
Study: PMC10550586
Link: https://pfocr.wikipathways.org/figures/PMC10550586__F4.html
